Gene set: Arginine biosynthesis
Species: Danio rerio
Database: FishEnrichr library KEGG 2019
Set type: genes taking part in a curated pathway

Genes (24):
- acy1 (aminoacylase 1)
- arg1 (arginase 1)
- arg2 (arginase 2)
- asl (argininosuccinate lyase)
- ass1 (argininosuccinate synthase 1)
- cps1 (carbamoyl-phosphate synthase 1, mitochondrial)
- glsa (glutaminase a)
- glsb (glutaminase b)
- glud1a (glutamate dehydrogenase 1a)
- glud1b (glutamate dehydrogenase 1b)
- glula (glutamate-ammonia ligase (glutamine synthase) a)
- glulb (glutamate-ammonia ligase (glutamine synthase) b)
- glulc (glutamate-ammonia ligase (glutamine synthase) c)
- got1 (glutamic-oxaloacetic transaminase 1, soluble)
- got2a (glutamic-oxaloacetic transaminase 2a, mitochondrial)
- got2b (glutamic-oxaloacetic transaminase 2b, mitochondrial)
- gpt (glutamic--pyruvic transaminase)
- gpt2 (glutamic--pyruvic transaminase 2)
- nags (N-acetylglutamate synthase)
- nos1 (nitric oxide synthase 1 (neuronal))
- nos2a (nitric oxide synthase 2a, inducible)
- nos2b (nitric oxide synthase 2b, inducible)
- otc (ornithine transcarbamylase)
- si:ch211-217a12.1 (si:ch211-217a12.1)
